# diabetes

Organism: Homo sapiens
Source: Harmonizome dataset Phosphosite Textmining Biological Term Annotations
Set type: biological term
Association: protein-biological term associations by occurrence of biological term in abstracts of publications describing phosphosite on protein
Measurement: association by text-mining

A metabolic disorder characterized by abnormally high blood sugar levels due to diminished production of insulin or insulin resistance/desensitization.. A heterogeneous group of disorders characterized by HYPERGLYCEMIA and GLUCOSE INTOLERANCE. (Experimental Factor Ontology, EFO_0000400)

Genes (119):
- ACACA (acetyl-CoA carboxylase alpha)
- ACACB (acetyl-CoA carboxylase beta)
- AKT1 (AKT serine/threonine kinase 1)
- AKT1S1 (AKT1 substrate 1)
- AQP2 (aquaporin 2)
- ATP5F1B (ATP synthase F1 subunit beta)
- BAD (BCL2 associated agonist of cell death)
- BRSK2 (BR serine/threonine kinase 2)
- CACNA1C (calcium voltage-gated channel subunit alpha1 C)
- CAMK2A (calcium/calmodulin dependent protein kinase II alpha)
- CAMK2B (calcium/calmodulin dependent protein kinase II beta)
- CDK5 (cyclin dependent kinase 5)
- CEBPA (CCAAT enhancer binding protein alpha)
- CREB1 (cAMP responsive element binding protein 1)
- CRTC2 (CREB regulated transcription coactivator 2)
- CSNK1E (casein kinase 1 epsilon)
- CTNNB1 (catenin beta 1)
- CTTN (cortactin)
- DNM1L (dynamin 1L)
- EIF2AK3 (eukaryotic translation initiation factor 2 alpha kinase 3)
- EIF2S1 (eukaryotic translation initiation factor 2 subunit alpha)
- EIF4EBP1 (eukaryotic translation initiation factor 4E binding protein 1)
- EP300 (EP300 lysine acetyltransferase)
- ERBB2 (erb-b2 receptor tyrosine kinase 2)
- FOXO1 (forkhead box O1)
- FOXO3 (forkhead box O3)
- FRK (fyn related Src family tyrosine kinase)
- GFPT1 (glutamine--fructose-6-phosphate transaminase 1)
- GRB14 (growth factor receptor bound protein 14)
- GRIA1 (glutamate ionotropic receptor AMPA type subunit 1)
- GRIN1 (glutamate ionotropic receptor NMDA type subunit 1)
- GSK3A (glycogen synthase kinase 3 alpha)
- GSK3B (glycogen synthase kinase 3 beta)
- H3C1 (H3 clustered histone 1)
- H3C14 (H3 clustered histone 14)
- HDAC5 (histone deacetylase 5)
- HK2 (hexokinase 2)
- HMGCS2 (3-hydroxy-3-methylglutaryl-CoA synthase 2)
- HNF4A (hepatocyte nuclear factor 4 alpha)
- HNRNPK (heterogeneous nuclear ribonucleoprotein K)
- IGF1R (insulin like growth factor 1 receptor)
- INSR (insulin receptor)
- IPMK (inositol polyphosphate multikinase)
- IRAK1BP1 (interleukin 1 receptor associated kinase 1 binding protein 1)
- IRS1 (insulin receptor substrate 1)
- IRS2 (insulin receptor substrate 2)
- ITPR1 (inositol 1,4,5-trisphosphate receptor type 1)
- JAK2 (Janus kinase 2)
- JUN (Jun proto-oncogene, AP-1 transcription factor subunit)
- KAT2A (lysine acetyltransferase 2A)
- KCND3 (potassium voltage-gated channel subfamily D member 3)
- LCK (LCK proto-oncogene, Src family tyrosine kinase)
- LEPR (leptin receptor)
- MAFA (MAF bZIP transcription factor A)
- MAP3K11 (mitogen-activated protein kinase kinase kinase 11)
- MAP3K5 (mitogen-activated protein kinase kinase kinase 5)
- MAPK1 (mitogen-activated protein kinase 1)
- MAPK14 (mitogen-activated protein kinase 14)
- MAPK3 (mitogen-activated protein kinase 3)
- MAPK7 (mitogen-activated protein kinase 7)
- MAPK8 (mitogen-activated protein kinase 8)
- MAPK9 (mitogen-activated protein kinase 9)
- MAPT (microtubule associated protein tau)
- MARCKS (myristoylated alanine rich protein kinase C substrate)
- NEU3 (neuraminidase 3)
- NFE2L2 (NFE2 like bZIP transcription factor 2)
- NOS3 (nitric oxide synthase 3)
- NPHS1 (NPHS1 adhesion molecule, nephrin)
- NR0B2 (nuclear receptor subfamily 0 group B member 2)
- NR3C1 (nuclear receptor subfamily 3 group C member 1)
- OSBP (oxysterol binding protein)
- PACS2 (phosphofurin acidic cluster sorting protein 2)
- PDX1 (pancreatic and duodenal homeobox 1)
- PDZD11 (PDZ domain containing 11)
- PEA15 (proliferation and apoptosis adaptor protein 15)
- PLN (phospholamban)
- PPARG (peroxisome proliferator activated receptor gamma)
- PPARGC1A (PPARG coactivator 1 alpha)
- PPP1R12A (protein phosphatase 1 regulatory subunit 12A)
- PRKAA1 (protein kinase AMP-activated catalytic subunit alpha 1)
- PRKAA2 (protein kinase AMP-activated catalytic subunit alpha 2)
- PRKAB1 (protein kinase AMP-activated non-catalytic subunit beta 1)
- PRKACA (protein kinase cAMP-activated catalytic subunit alpha)
- PRKCA (protein kinase C alpha)
- PRKCB (protein kinase C beta)
- PRKCD (protein kinase C delta)
- PRKCE (protein kinase C epsilon)
- PRKCZ (protein kinase C zeta)
- PRKD1 (protein kinase D1)
- PTPN22 (protein tyrosine phosphatase non-receptor type 22)
- ROCK2 (Rho associated coiled-coil containing protein kinase 2)
- RPS6 (ribosomal protein S6)
- RPS6KA1 (ribosomal protein S6 kinase A1)
- RPS6KB1 (ribosomal protein S6 kinase B1)
- RYR2 (ryanodine receptor 2)
- SCNN1A (sodium channel epithelial 1 subunit alpha)
- SHC1 (SHC adaptor protein 1)
- SIK2 (salt inducible kinase 2)
- SIRT1 (sirtuin 1)
- SLC12A3 (solute carrier family 12 member 3)
- SLC9A3 (solute carrier family 9 member A3)
- SMAD2 (SMAD family member 2)
- SNAPIN (SNAP associated protein)
- SRC (SRC proto-oncogene, non-receptor tyrosine kinase)
- SREBF1 (sterol regulatory element binding transcription factor 1)
- SRSF5 (serine and arginine rich splicing factor 5)
- STAT1 (signal transducer and activator of transcription 1)
- STAT3 (signal transducer and activator of transcription 3)
- STAT5A (signal transducer and activator of transcription 5A)
- STK11 (serine/threonine kinase 11)
- STXBP3 (syntaxin binding protein 3)
- SYN1 (synapsin I)
- TFAP2A (transcription factor AP-2 alpha)
- TP53 (tumor protein p53)
- TSC2 (TSC complex subunit 2)
- UBTF (upstream binding transcription factor)
- ULK1 (unc-51 like autophagy activating kinase 1)
- VASP (vasodilator stimulated phosphoprotein)
- XBP1 (X-box binding protein 1)
